Compound: N-(4-Methyl-thiazol-2-yl)-benzamide
Species: Homo sapiens
Database: DSigDB
Evidence: PubChem bioassay activity

Targets (7):
- BRCA1 (BRCA1 DNA repair associated): Potency 3.1623 uM
- CASP3 (caspase 3)
- NPC1 (NPC intracellular cholesterol transporter 1): Potency 3.9811 uM
- RAB9A (RAB9A, member RAS oncogene family): Potency 3.5481 uM
- SENP6 (SUMO specific peptidase 6)
- SENP7 (SUMO specific peptidase 7)
- SENP8 (SUMO peptidase family member, NEDD8 specific)
